RAP2A
Homo sapiens, miEAA, miRTarBase mature

microRNAs (18):
hsa-miR-100-3p hsa-miR-10a-5p hsa-miR-1225-3p hsa-miR-124-3p hsa-miR-335-3p hsa-miR-34a-5p hsa-miR-3620-3p hsa-miR-376a-5p hsa-miR-4635 hsa-miR-4762-3p hsa-miR-510-3p hsa-miR-526b-5p hsa-miR-633 hsa-miR-6732-3p hsa-miR-6802-3p hsa-miR-6865-3p hsa-miR-8084 hsa-miR-9-5p
